hypoxanthine phosphoribosyltransferase activity
Homo sapiens, Gene Ontology annotations

Catalysis of the reaction: IMP + diphosphate = hypoxanthine + 5-phospho-alpha-D-ribose 1-diphosphate.

Identifier: GO:0004422
Parent terms: is a purine phosphoribosyltransferase activity
Aspect: molecular function
Evidence codes: IBA biological aspect of ancestor; IDA direct assay; IEA electronic annotation

Genes annotated directly (1):
- HPRT1 (hypoxanthine phosphoribosyltransferase 1): enables, IDA PMID:19527031; IDA PMID:6300847; IDA PMID:9521733; IEA; 1 more

Shown not to apply (1):
- PRTFDC1 (phosphoribosyl transferase domain containing 1): enables, IDA PMID:21054786
